Organism: Drosophila melanogaster
Source: Alliance of Genome Resources curated wild-type expression

Genes expressed here (19):
- abd-A (abdominal A): (embryonic stage 16, immunohistochemistry) PMID:12435360
- Abd-B (Abdominal B): (embryonic stage 15, immunohistochemistry) PMID:12435360
- alpha-Spec (alpha Spectrin): (embryonic stage 16, immunohistochemistry) PMID:15282158
- Antp (Antennapedia): (embryonic stage 16, immunohistochemistry) PMID:12435360
- betaTub60D (beta-Tubulin at 60D): (embryonic stage 16, in situ reporter) PMID:10588882
- Cf2 (Chorion factor 2): (embryonic stage 16, immunohistochemistry) PMID:12204268; (embryonic stage 17, immunohistochemistry) PMID:12204268; 1 more
- Galphao (G protein alpha subunit o): (embryonic stage 15, RNA in situ) PMID:10352022; (embryonic stage 17, RNA in situ) PMID:10352022; 2 more
- Gfrl (Glial cell line-derived neurotrophic family receptor-like): (embryonic stage 13, in situ reporter) PMID:26053861; (embryonic stage 15, in situ reporter) PMID:26053861; 4 more
- H15 (H15): (embryonic stage 17, RNA in situ) PMID:15733676; (embryonic stage 16, RNA in situ) PMID:15733676
- Hand (hand): (embryonic stage 13, in situ reporter) PMID:21990232; (embryonic stage 14, in situ reporter) PMID:21990232
- Mef2 (Myocyte enhancer factor 2): (embryonic stage 12, in situ reporter) PMID:10545248; (embryonic stage 16, in situ reporter) PMID:10588882; 5 more
- mir-1 (mir-1 stem loop): (embryonic stage 15, RNA in situ) PMID:16166373
- Septin4 (Septin 4): (embryonic stage 14, RNA in situ) PMID:18028112; (embryonic stage 12, RNA in situ) PMID:18028112; 1 more
- Sur (Sulfonylurea receptor): (embryonic stage 13, in situ reporter) PMID:22119843; (embryonic stage 16, in situ reporter) PMID:22119843
- svp (seven up): (embryonic stage 12, in situ reporter) PMID:17098220; (embryonic stage 15, in situ reporter) PMID:17098220; 5 more
- tin (tinman): (dorsal closure stage, immunohistochemistry) PMID:17098220; (embryonic stage 12, immunohistochemistry) PMID:17098220; 5 more
- Tl (Toll): (embryonic stage 16, RNA in situ) PMID:15870289; (embryonic stage 16, immunohistochemistry) PMID:15870289
- Tm1 (Tropomyosin 1): (embryonic stage 16, in situ reporter) PMID:26983369; (embryonic stage 16, immunohistochemistry) PMID:26983369
- Ubx (Ultrabithorax): (embryonic stage 15, immunohistochemistry) PMID:12435360

Structure: embryonic dorsal vessel
Identifier: FBbt:00005680
Parent terms: is a trunk mesoderm derivative; is a multicellular structure; part of circulatory system
